Gene set: TG(16:1(9Z)/20:3(5Z,8Z,11Z)/20:3(5Z,8Z,11Z))
Species: Homo sapiens
Database: Harmonizome dataset HMDB Metabolites of Enzymes
Link: http://www.hmdb.ca/metabolites/HMDB48681
Set type: metabolite
Association: protein-metabolite associations by manual literature curation
Measurement: association by literature curation

Genes (34):
- APOA1 (apolipoprotein A1)
- APOA4 (apolipoprotein A4)
- APOA5 (apolipoprotein A5)
- APOB (apolipoprotein B)
- APOC3 (apolipoprotein C3)
- APOE (apolipoprotein E)
- CD36 (CD36 molecule (CD36 blood group))
- CEL (carboxyl ester lipase)
- CES1 (carboxylesterase 1)
- CETP (cholesteryl ester transfer protein)
- CPT1A (carnitine palmitoyltransferase 1A)
- CPT1B (carnitine palmitoyltransferase 1B)
- CPT2 (carnitine palmitoyltransferase 2)
- DGAT1 (diacylglycerol O-acyltransferase 1)
- DGAT2 (diacylglycerol O-acyltransferase 2)
- LIPA (lipase A, lysosomal acid type)
- LIPC (lipase C, hepatic type)
- LIPE (lipase E, hormone sensitive type)
- LIPF (lipase F, gastric type)
- LIPG (lipase G, endothelial type)
- LPL (lipoprotein lipase)
- MGLL (monoglyceride lipase)
- MOGAT1 (monoacylglycerol O-acyltransferase 1)
- MOGAT2 (monoacylglycerol O-acyltransferase 2)
- MOGAT3 (monoacylglycerol O-acyltransferase 3)
- MTTP (microsomal triglyceride transfer protein)
- P4HB (prolyl 4-hydroxylase subunit beta)
- PLB1 (phospholipase B1)
- PNLIP (pancreatic lipase)
- PNLIPRP1 (pancreatic lipase related protein 1)
- PNLIPRP2 (pancreatic lipase related protein 2 (gene/pseudogene))
- PNPLA3 (patatin like domain 3, 1-acylglycerol-3-phosphate O-acyltransferase)
- PNPLA4 (patatin like domain 4, phospholipase and triacylglycerol lipase)
- SLC27A1 (solute carrier family 27 member 1)
